DUSP8 messenger RNA (DUSP8 mRNA)
Therapeutic Target Database, literature-reported target

Gene: DUSP8
Synonyms: VH5 (mRNA); Dual specificity protein phosphatase hVH-5 (mRNA); Dual specificity protein phosphatase 8 (mRNA); C11orf81 (mRNA)
Class: mRNA target
EC number: EC 3.1.3.16
Function: Expected to display protein phosphatase activity toward phosphotyrosine, phosphoserine and phosphothreonine residues. Has phosphatase activity with synthetic phosphatase substrates and negatively regulates mitogen-activated protein kinase activity, presumably by catalysing their dephosphorylation.

Drugs by highest clinical status
Investigative: ISIS 103387; ISIS 103386; ISIS 103375
